microRNA set: H4 histone acetyltransferase complex (GO:1902562)
Species: Homo sapiens
Database: miEAA, GO Annotations indirect mature

microRNAs (6):
hsa-miR-335-5p hsa-miR-19b-3p hsa-miR-204-3p hsa-miR-15a-5p hsa-miR-374b-5p hsa-miR-21-5p
